GOBP_ALDOSTERONE_SECRETION
Homo sapiens, MSigDB 2026.2.Hs, GO biological process

aldosterone secretion

Exact source: GO:0035932

Members (7):
- AGT (angiotensinogen)
- DAB2 (DAB adaptor protein 2)
- KCNK9 (potassium two pore domain channel subfamily K member 9)
- AGTR1 (angiotensin II receptor type 1)
- BMP6 (bone morphogenetic protein 6)
- WNK4 (WNK lysine deficient protein kinase 4)
- C1QTNF1 (C1q and TNF related 1)
